Set: hsa-miR-4770
Species: Homo sapiens
Database: Harmonizome dataset TargetScan Predicted Nonconserved microRNA Targets
Link: http://www.targetscan.org/cgi-bin/targetscan/vert_70/targetscan.cgi?mirg=hsa-miR-4770
Set type: microRNA
Association: target gene-microRNA associations predicted using nonconserved miRNA seed sequences
Measurement: association by computational motif search

Genes (437):
IL36G, RECQL5, BLOC1S5, RAB2A, VHL, DISC1, UTP18, RDH12, ZBED8L, UBE2E2, GNL3, ADAMTSL1, KRTAP9-3, BAG3, DEGS1, ZIM3, VAX1, UBXN2B, SRD5A1, BMPR1A, MYO5A, EME1, IFNA14, IFNA16, DENND2C,
GYG2, EIF2AK3, TMEM69, KATNAL2, SCUBE2, ATG10, COPS2, CFAP65, PRDM9, PTPN23, TAF1L, GPR83, FHDC1, VASH1, IFNA7, MLLT10, ZNF570, CCDC110, MFSD6L, ZNF200, XAF1, ARFGAP3, ABHD14A, LOC389831, GNB5,
FTSJ1, PRR27, COL24A1, WASF3, CLSPN, C1orf74, DEFA3, AFG1L, DEFA6, TIGD5, CPB2, SH2D4B, NETO1, ANKRD28, C12orf76, DCSTAMP, TTPA, SPIB, IGFL1, ETV3, IFIT3, CLTRN, ZFP82, CDK1, SOX1,
IL2RA, EPB41L4A, SELL, RHBDD2, AZGP1, GATM, SLC39A3, CCNP, SKP1, WDR91, FHIT, MEIOC, SEC14L4, NUMB, TMX4, SULT1E1, SFXN1, PLPBP, COX20, TMEM242, LMO7, ELAC1, HNRNPC, DHRS9, ANKUB1,
RNF114, ZNF701, DUXA, HTR2B, KRTAP9-2, ZWILCH, KRTAP9-8, POLDIP3, TBC1D20, UPRT, CD177, PHYKPL, STK16, HTR3A, RIN2, ASB4, LHFPL5, SLC1A1, ZNF547, SYT10, MGP, KRTAP1-1, KIAA1328, TTI2, CLDN22,
NTRK2, NOB1, USP40, KNG1, NEURL1, TFF3, PLA2G1B, PLAC4, NFXL1, MITF, BATF2, USP14, PSMB11, FAXC, CCL7, TECRL, NQO1, GOT1, PRKX, EIF2A, RIC1, ZBTB6, CIRSR, CBFB, CYP2C9,
ENO4, NUDT10, NAA11, HNF4A, KCNU1, PSG1, PSG4, CLN6, DUT, NIPSNAP1, SPATA12, PSG7, USP54, PSG8, SUSD2, ELMOD1, SKIC3, AOC2, DHX37, USP18, SLC4A8, ASPH, NETO2, C1orf162, RLIG1,
WWC2, TMA7, CCDC97, TIPE3, PAG1, SEL1L, MRPL41, TLR2, PTPRQ, BTLA, KCNS2, DMBX1, HLA-DOA, JAML, C9orf40, CDC20B, H2AJ, AIRE, MSI2, COMMD2, NPL, OCSTAMP, RIMKLB, PTPDC1, DMTF1,
QPRT, VBP1, AKAP5, TTPAL, MAPDA, SYT11, SRP72, ZNF823, DIS3, HSBP1, MAPK9, M6PR, PLIN1, DENND1B, ATP11B, OR5B2, P2RY14, BAAT, TCP10L2, CLEC12B, EAPP, THSD7A, CDKL3, SIRT5, CA2,
SPINT3, NKTR, PIK3CG, CNNM3, PGLYRP4, PHLDB2, COL4A5, HBS1L, CCP110, FAM241A, ZNF471, SLFNL1, GEN1, SH2D4A, PKHD1L1, ZNF514, HOGA1, DNAJC11, BLOC1S3, C5orf22, PCDH15, ADAM10, TIGIT, CHKA, TEX35,
DCTN5, CORIN, FREM1, RNMT, CTR9, ZNF571, CASP8, COG5, CTH, EBF1, FNDC1, FGD4, ZNF136, ASAP3, HRH4, WDR87, TAF1, P2RY8, AKR1C2, HDX, NEDD9, CDK2AP1, HOXA5, PDK1, GPCPD1,
POFUT4, RPP30, CNGA2, METTL8, LHX4, AIPL1, MYO1B, KIAA1614, SLC2A1, SLFN5, BTN2A1, SRSF8, GOT2, CLVS1, S100PBP, PAGR1, SCN4B, OR2C1, CADM2, GABBR1, SOHLH2, RNF170, KLHL7, KLB, ARHGAP18,
TCP10L, CCDC169-SOHLH2, CCR2, KIF3C, TICRR, GSTA4, IAPP, PLAC8, ENY2, PAPOLB, KDM4C, ZDHHC11, FUNDC2, ZNF460, BDH2, C5orf47, SLC2A11, GPD2, TRIM24, ZFP30, HCCS, PTPN4, KANSL2, PACRGL, HLA-DPB1,
KRT76, AIF1L, GOLGA6C, SCRN2, PNMA2, PATJ, STAC, UNC45B, CFAP44, MTHFSD, GXYLT1, ABCB11, UTP25, SCOC, CD1E, HHAT, LMNB2, PLEKHG7, POGK, DLG3, ZNF709, CACUL1, C9orf152, WNK4, RAD51D,
JCAD, ARL2BP, ATG2B, TMEM182, MMAA, WIPF2, GHR, SLC30A8, PPP2CB, SMC2, EGR1, FN1, MGARP, LHX3, ACTMAP, ZNF497, LRP12, AGO1, GOLGA6A, GOLGA6B, GOLGA6D, APPL2, PTTG1IP, CTLA4, BTN1A1,
RASGEF1B, TMEM260, LRBA, KRT10-AS1, CYP1A2, ILDR2, SUGP2, ECPAS, FBXO48, CNGB1, YPEL5, PRRC1, HECA, WDR89, MRO, MUC20, RPGR, DDI1, ZHX1, XRCC5, NEK5, NUS1, JAGN1, TRIM22, MKRN3,
MAPK3, PDE5A, STXBP5, CCDC93, TC2N, SLC22A16, RWDD4, CD53, TXNRD1, PATL1, POU2F3, CELF2, SERPINC1, ASB14, KIAA0319L, ATRX, ENTPD3, CCDC140, ARL13A, PGM3, TCAF2, GALNT7, CCDC34, IGFBP3, FCHSD1,
TMEM43, LCT, PTCH1, SLC15A4, MANEA, AGPAT5, TRIM26, RMND1, MOXD1, MTMR2, THRB, CNOT4
